# heme biosynthesis Homo sapiens PWY-5920

Organism: Homo sapiens
Source: Enrichr library HumanCyc 2016
Set type: genes taking part in a curated pathway
Resource: http://humancyc.org/

Genes (9):
- ALAS1 (5'-aminolevulinate synthase 1)
- FECH (ferrochelatase)
- ALAS2 (5'-aminolevulinate synthase 2)
- UROS (uroporphyrinogen III synthase)
- UROD (uroporphyrinogen decarboxylase)
- ALAD (aminolevulinate dehydratase)
- PPOX (protoporphyrinogen oxidase)
- CPOX (coproporphyrinogen oxidase)
- HMBS (hydroxymethylbilane synthase)
